regulation of flagellated sperm motility (GO:1901317)
Homo sapiens, miEAA, GO Annotations indirect mature

microRNAs (12):
hsa-miR-1-3p, hsa-miR-1538, hsa-miR-187-5p, hsa-miR-328-3p, hsa-miR-335-5p, hsa-miR-4639-5p, hsa-miR-4745-3p, hsa-miR-4749-3p, hsa-miR-494-3p, hsa-miR-518a-5p, hsa-miR-527, hsa-miR-6769a-3p
